# size of nucleolus: increased (sirolimus)

Organism: Saccharomyces cerevisiae S288C
Source: Saccharomyces Genome Database phenotype annotations

Genes whose perturbation gives this phenotype (1):
- MAF1 (RNA polymerase III-inhibiting protein MAF1): null, classical genetics, rapamycin stress-induced nucleolar size reduction is prevented in the maf1 null mutant; assayed in s PMID:37994551

Parent terms: is a size of nucleolus: increased
